vesicle budding from membrane
Homo sapiens, Harmonizome dataset GO Biological Process Annotations 2023

The evagination of a membrane, resulting in formation of a vesicle. (Gene Ontology, GO_0006900)

Link: http://amigo.geneontology.org/amigo/term/GO_0006900
Set type: biological process
Association: gene-biological process associations from curated gene annotations
Measurement: association by literature curation

Genes (33):
TRAPPC5, SNX3, WASL, CHMP4A, TMED10, CHMP7, SEC13, TRAPPC10, AP2M1, VAPA, RILP, CHMP4BP1, FNBP1L, CHMP6, TRAPPC2B, TRAPPC9, S100A10, CHMP5, TRAPPC3, CHMP4C, TRAPPC2L, MYO18A, PICALM, GOLPH3L, VAPB,
TRAPPC13, TRAPPC6B, TRAPPC1, VPS4A, TRAPPC2, TRAPPC4, ANXA2, GOLPH3
